# Decreased circulating copper concentration

Organism: Homo sapiens
Source: Human Phenotype Ontology gene annotations

The concentration of copper cation in the blood circulation is below the lower limit of normal.

Genes with this phenotype in their diseases (8):
- AP1B1 (adaptor related protein complex 1 subunit beta 1): MEDNIK syndrome (ORPHA:171851, frequent); ichthyosiform erythroderma, corneal involvement, and hearing loss (OMIM:242150, 3/3)
- VMA12 (vacuolar ATPase assembly factor VMA12): TMEM199-CDG (OMIM:616829, 3/3)
- CP (ceruloplasmin): Aceruloplasminemia (ORPHA:48818, frequent)
- ATP7A (ATPase copper transporting alpha): occipital horn syndrome (OMIM:304150, 5/5)
- COG2 (component of oligomeric golgi complex 2): COG2-CDG (ORPHA:435934, frequent); congenital disorder of glycosylation, type IIq (OMIM:617395, 1/1)
- ATP6AP1 (ATPase H+ transporting accessory protein 1): immunodeficiency 47 (OMIM:300972, 12/12)
- SLC33A1 (solute carrier family 33 member 1): Huppke-Brendel syndrome (OMIM:614482, 4/4)
- AP1S1 (adaptor related protein complex 1 subunit sigma 1): MEDNIK syndrome (ORPHA:171851, frequent)

Identifier: HP:0011967
Synonyms: Copper deficiency; Decreased copper cation concentration; Decreased copper cation level; Decreased copper cation level in blood; Hypocupremia; Reduced copper cation concentration
Parent terms: is a Abnormal circulating copper concentration
